# specified

Organism: Homo sapiens
Source: Harmonizome dataset GeneRIF Biological Term Annotations
Set type: biological term
Association: gene-biological term associations from literature-supported statements describing functions of genes
Measurement: association by literature curation

Genes (24):
ALB CCL17 CCND1 CDK6 DAOA DNAAF4 FOXP1 FOXP3 FYN LYN MAPT MCAM NME1 ODAM PKD1 PKD2 SPTAN1 SPTBN1 SRC TNF TNFRSF1A TP63 VHL YES1
